# protein localization to site of double-strand break

Organism: Gallus gallus
Source: Gene Ontology annotations
Aspect: biological process
Evidence codes: IBA biological aspect of ancestor; IEA electronic annotation; ISS sequence or structural similarity

Any process in which a protein is transported to, or maintained at, a region of a chromosome at which a DNA double-strand break has occurred.

Genes annotated directly (4):
- HTATSF1 (HIV-1 Tat specific factor 1): involved in, IBA; IEA
- NBN (nibrin): involved in, IEA; ISS
- SLF1 (SMC5-SMC6 complex localization factor 1): involved in, IBA; IEA
- SLF2 (SMC5-SMC6 complex localization factor 2): involved in, IBA

Genes annotated directly: involved in, IEA (6):
- H2AX (H2A.X variant histone)
- RAD17 (RAD17 checkpoint clamp loader component)
- RPA1 (replication protein A1)
- TOPBP1 (topoisomerase (DNA) II binding protein 1)
- TP53BP1 (tumor protein p53 binding protein 1)
- XRCC4 (X-ray repair cross complementing 4)

Identifier: GO:1990166
Synonyms: protein localisation to site of double-strand break; protein localization to double-strand break site; protein localization to site of DSB
Parent terms: is a protein localization to chromosome
